Organism: Homo sapiens
Source: Enrichr
Each entry lists subunits of a protein complex or assembly.

CDH1-CKS1B complex (human): CDH1, CKS1B
CDH1-SKP2 complex (human): CDH1, SKP2
CDK2-CCNA2 complex (human): CCNA2, CDK2
CDK2-CCNE1 complex (human): CCNE1, CDK2
CDK8-CyclinC-Mediator complex (human): CDK8, CCNC
CEBPE-E2F1-RB1 complex (human): RB1, CEBPE, E2F1
CENP-A nucleosome associated complex (human): CENPH, CENPC, CENPU, CENPM, CENPN, CENPT
CERF complex (CECR2-containing remodeling factor complex) (human): CECR2, SMARCA1
CFTR-NHERF-beta(2)AR signaling complex (human): ADRB2, NHERF1, CFTR
CHL2-BMP2 complex (human): BMP2, CHRDL2
CHL2-BMP2-TSG complex (human): TWSG1, BMP2, CHRDL2
CHUK-IQGAP2-AKAP8L-RELA-TNIP2 complex (human): RELA, TNIP2, CHUK, AKAP8L, IQGAP2
CIN85 homotetramer complex (human): SH3KBP1
CIN85-BLNK complex (human): SH3KBP1, BLNK
CIN85-SH3GL3-CBL complex (human): SH3KBP1, CBL, SH3GL3
CNK1 homodimer complex (human): CNKSR1
CNK1-SRC-RAF1 complex (human): CNKSR1, SRC, RAF1
CNTF-CNTFR-gp130-LIFR complex (human): CNTFR, LIFR, IL6ST, ZFP91-CNTF
COG1-COG8 subcomplex (human): PDF, COG1
COG1-COG8-COG2-COG3-COG4 subcomplex (human): PDF, COG4, COG3, COG2, COG1
COG1-COG8-COG5-COG6-COG7 subcomplex (human): PDF, COG7, COG6, COG5, COG1
COG2-COG3-COG4 subcomplex (human): COG4, COG3, COG2
COG5-COG6-COG7 subcomplex (human): COG7, COG6, COG5
CRB1-MPP5-INADL complex (human): CRB1, PALS1, PATJ
CREBBP-SMAD2 hexameric complex (human): SMAD2, CREBBP
CREBBP-SMAD2-SMAD4 pentameric complex (human): SMAD2, CREBBP, SMAD4
CREBBP-SMAD3 hexameric complex (human): SMAD3, CREBBP
CREBBP-SMAD3-SMAD4 pentameric complex (human): SMAD3, CREBBP, SMAD4
CRK-BCAR1-DOCK1 complex (human): CRK, DOCK1, BCAR1
CRKII-C3G complex (human): CRK, RAPGEF1
CRLR-RAMP1 complex (human): CALCRL, RAMP1
CRLR-RAMP2 complex (human): CALCRL, RAMP2
CRLR-RAMP3 complex (human): RAMP3, CALCRL
CRM1-RAN-PHAX-CBC complex (cap binding complex) (human): XPO1, NCBP2, NCBP1, PHAX, RAN
CRM1-Survivin mitotic complex (human): XPO1, BIRC5
CRM1-Survivin-AuroraB mitotic complex (human): XPO1, BIRC5, AURKB
CRMP-MICAL-PlexinA1 complex, induced by SEMA3A (human): MICAL1, CRMP1, PLXNA1
CS-MAP3K7IP1-MAP3K7IP2 complex (human): TAB2, TAB1, CS
CTCF-nucleophosmin complex (human): LOC440577, CTCF
CTF18-CTF8-DCC1-RFC3 complex (human): CHTF8, RFC3, DSCC1, CHTF18

Collection: CORUM
